Fat1
Mus musculus, miEAA, NPInter mature

microRNAs (11):
mmu-miR-879-3p, mmu-miR-341-3p, mmu-miR-181c-5p, mmu-miR-101b-3p, mmu-miR-132-3p, mmu-miR-223-3p, mmu-miR-758-3p, mmu-miR-199b-3p, mmu-miR-20b-3p, mmu-miR-6240, mmu-miR-199a-3p
